Organism: Rattus norvegicus
Source: Rat Genome Database disease ontology annotations
Evidence codes: ISO sequence orthology

Genes annotated directly (1):
- Ctnna2 (catenin alpha 2): ISO from OMIM; ISO from ClinVar PMID:25741868

Disease: complex cortical dysplasia with other brain malformations 9
A complex cortical dysplasia with other brain malformations characterized by profoundly impaired motor and cognitive development apparent from early infancy that has material basis in homozygous mutation in the CTNNA2 gene on chromosome 2p12.
Identifier: DOID:0061138
Synonyms: CDCBM9
Parent terms: is a autosomal recessive disease; is a complex cortical dysplasia with other brain malformations
